Organism: Homo sapiens
Source: ChEA3 tissue library, liver
Content: genes co-expressed with the factor in samples of this tissue

Co-expressed genes (300):
HOXB4, HOXB8, HOXB6, FAM171B, HOXB5, HOXB7, PLCB4, FRMD5, BTG4, HOXB9, JAG1, ADGRB2, TMEM52B, LPCAT2, FAT1, FZD6, CRABP2, NQO1, EPHB2, NXPE3, NLGN2, HOXB2, BDNF, SMAD3, SEPTIN2,
PERP, TWSG1, TSHZ3, TIMP2, DDR2, SMURF2, BICD1, FRMD6, DRAM1, ADGRA2, PTK7, EDIL3, LTBP2, PARVA, RP11-579D7.8, CTHRC1, NTM, PAMR1, BDKRB1, SOCS5, TAS2R38, LOXL2, TUBA1A, DNAJC18, NAV1,
GPR176, ZNF703, AXIN2, CNTNAP1, ABCC1, BDKRB2, ADAM19, FOXD1, SHC3, KIRREL1, PIANP, GLI2, CACNA1C, LTBP1, MAMDC2, SVIL, HRH1, PCDHGA12, NRP1, AFAP1, SIX4, ARNT2, SEPTIN11, SYT11, LRRC49,
NID2, KITLG, ALDH1L2, CLIP3, ADAMTSL1, CHN1, GALNT5, LOXL1, CTD-2537I9.19, LPAR1, AP2B1, COL12A1, LRRC17, COL6A1, TRHDE, NALF1, CEP170, EPN2, PRDM8, TXNRD1, FZD7, FAP, NES, MEIS3, DNAI3,
SACS, TENM4, GJA3, GLT8D2, TRIOBP, MICAL2, ITPRIPL2, STX6, NXN, ARMC9, SGCB, LARP6, ADAMTS14, ADAM9, ME1, CCDC136, FMN1, RP11-794P6.2, KRT71, MARVELD1, MAP1A, CLIC4, EMILIN1, TP53BP1, PPM1AP1,
JCAD, IFNL3P1, ARHGEF25, TMEM35A, SMIM43, ZEB1, TBX2, P3H3, C14orf132, COL5A2, GALNT7, SSC5D, TPM2, GDF5, CACNG7, NR2F2, F2R, EFEMP2, SSH1, PAPPA, IFNGR1, ARHGEF17, FSTL1, ANO4, TRERF1,
PXDN, DOCK1, CLPSL2, PKD2, CTTNBP2NL, VIM, PCDHGA11, PCDHGC3, COL1A1, SYNC, PALLD, LAYN, BNC2, GAL3ST4, FGF7, DZIP1, SIX1, RBMS2, SSPN, GAS6, SATB2, KTN1, RAET1G, WLS, FZD2,
FBXW8, CSPG4, PCDH18, SHANK1, CSNK1A1, SH3RF3, ZMYM4, CDH13, GXYLT2, PEA15, FOXL1, PFKM, AKT3, PRKG1, MAP3K12, GNB4, HOXA7, NCS1, POPDC1, LRRN4CL, FHOD1, CHRM1, TMEM237, RUNX1, UCHL1,
DKK3, KCTD10, TMEM184B, HOXA5, KIRREL3, CCN2, TPBG, FOXF1, PDE5A, RP11-598D12.4, TWIST2, PRICKLE1, ZMIZ1, ZFP90, FAM131B, CAVIN1, GLCE, CORO2B, RP11-317B17.4, MYL9, ABR, SLC45A1, TAGLN, RGMB, TCEAL7,
PHLDB1, SPEM1, MAP4, CNIH3, TNC, NEBL, CDCP1, TMEM158, SPRED1, SLC1A5, CAMK1G, CYBRD1, COL16A1, MDGA1, SLC71A2, LUZP1, TTLL1, RP11-686D22.7, FKTN, FHOD3, SELENON, MRGPRF, PCDHGB3, GPX8, TNFRSF10D,
UACA, ITGA2, PRDM4, MMP14, FJX1, NALCN, MXRA7, HLA-U, PLEKHG4, MSRB3, NR2F1, EHD2, MRAS, RPRD1A, GPSM1, MYO5A, VEGFC, SNTB2, ARMCX2, EYA4, C6orf118, CSDC2, ARHGEF10, P2RX6, CACNB3,
RP11-541M12.3, GLG1, KCNK2, TRBV5-8, ULBP1, ULBP3, SMG6, ZNF469, NFIX, CPT1C, CSNK2A1, WNT5B, PCDHGB7, MBTPS1, KANK2, AXL, RBFOX2, BRD3OS, SERPINH1, YAP1, TRIM62, RPS6KA2, PRSS12, FKBP9, MEX3B

Transcription factor: HOXB3 (homeobox B3)
